Organism: Homo sapiens
Source: Gene Ontology annotations
Aspect: molecular function
Evidence codes: IDA direct assay; IEA electronic annotation; ISS sequence or structural similarity; NAS non-traceable author statement

Genes annotated directly (4):
- SLC6A8 (solute carrier family 6 member 8): enables, NAS PMID:8661037
- SLC16A9 (solute carrier family 16 member 9): enables, IDA PMID:31784090; IEA
- SLC6A13 (solute carrier family 6 member 13): enables, ISS (has target start location external side of plasma membrane; has target end location cytoplasmic side of plasma membrane)
- SLC16A12 (solute carrier family 16 member 12): enables, IDA PMID:23578822; IDA (has target start location external side of plasma membrane; has target end location cytoplasmic side of plasma membrane) PMID:29088427; IDA PMID:31784090; IEA

Further genes annotated to more specific terms (1):
A0AAG2SWV4

GO term: creatine transmembrane transporter activity
Enables the transfer of creatine from one side of a membrane to the other. Creatine is a compound synthesized from the amino acids arginine, glycine, and methionine that occurs in muscle.
Identifier: GO:0005308
Parent terms: is a monocarboxylic acid transmembrane transporter activity; is a modified amino acid transmembrane transporter activity
Child terms with annotated genes: creatine:sodium symporter activity (2)
